# long QT syndrome 13

Organism: Homo sapiens
Source: Alliance of Genome Resources disease annotations
Evidence codes: IAGP association of genotype and phenotype

A long QT syndrome that has material basis in dominant inheritance of mutation in the KCNJ5 gene on chromosome 11q24.3.

Associated genes (1):
- KCNJ5 (potassium inwardly rectifying channel subfamily J member 5): implicated, IAGP

Identifier: DOID:0110654
Synonyms: LQT13
Parent terms: is a autosomal dominant disease; is a long QT syndrome
